# synaptic vesicle cycle (GO:0099504)

Organism: Caenorhabditis elegans
Source: WormEnrichr library GO Biological Process GeneRIF Predicted zscore
Set type: genes predicted for the term from their co-expression with genes already linked to it

Genes (200):
aat-5, abts-3, aex-3, amt-3, arrd-17, avr-14, bug-1, C03H5.6, C26D10.6, cab-1, cah-6, cal-4, camt-1, ccb-1, cdka-1, cest-19, cfi-1, cha-1, cho-1, ckr-1, ckr-2, clh-2, clip-1, cpna-4, cpna-5,
cpx-2, crf-1, daf-37, daf-5, dgk-1, dgk-3, dgk-5, DH11.5, dkf-2, dmsr-1, dmsr-8, dop-2, dop-3, dop-5, drn-1, dyn-1, eat-4, egl-10, egl-2, egl-21, egl-3, egl-36, egl-8, F10E7.9, F14B6.2,
F19C6.3, F20D6.8, F21D12.3, F28E10.1, F32B5.7, F54C9.7, F54G2.1, fbxa-152, flp-1, flp-18, fmil-1, frm-3, frm-8, gar-1, gar-2, gbb-1, gbb-2, glb-25, glc-3, glr-3, glr-5, gnrr-4, gpa-7, gpcp-1, grk-2,
H10E21.5, hif-1, ida-1, ilcr-1, inx-1, jip-1, jnk-1, jph-1, K09E9.4, kcc-2, kcnl-1, kin-1, kin-2, klp-4, klu-1, kvs-3, lec-3, lev-10, lfi-1, lgc-39, lgc-46, lgc-50, lgc-56, lim-9, lin-14,
madd-4, marc-5, mec-1, mfsd-6, mgl-2, mgl-3, mpz-1, nanp-1, nca-2, ncs-2, ncx-4, nep-11, nep-21, nep-26, nfki-1, nhr-1, nhr-157, nlp-13, nlp-8, npr-2, npr-3, npr-7, nrsn-1, nrx-1, nssp-61,
nssp-70, olrn-1, pde-1, pde-3, pde-4, pdfr-1, pghm-1, pitp-1, pkc-1, plc-1, pll-1, prhg-1, ptl-1, qui-1, R10F2.5, rab-3, rbf-1, rgs-6, rimb-1, rpy-1, sad-1, saeg-1, seb-3, shl-1, sipa-1,
slo-1, sng-1, snt-3, snt-4, sol-1, sta-1, sue-1, sul-2, syd-1, T11F9.1, T12A7.2, T28D6.5, tag-180, tax-6, tba-5, tbc-16, tbc-8, tom-1, tpa-1, trk-1, trp-1, trp-2, twk-2, twk-39, tyra-3,
ubc-17, ubc-21, unc-1, unc-10, unc-103, unc-104, unc-13, unc-17, unc-18, unc-2, unc-31, unc-36, unc-41, unc-43, unc-7, unc-77, unc-79, unc-80, unc-9, VM106R.1, W05H12.1, Y54G2A.26, ZC581.9, ZK265.7, ZK721.3
